# Tozasertib CTD 00004298

Organism: Homo sapiens
Source: Enrichr library DSigDB
Set type: genes related to a drug: targets, kinase assay hits, perturbation signatures and literature links
Resource: http://tanlab.ucdenver.edu/DSigDB/DSigDBv1.0/

Genes (24):
CENPA BCR MDM2 AURKA EPAS1 ABL1 PLK4 BIRC5 AURKB MAP4K5 ABL2 KCNQ1 FLT3 TNK1 GMNN CSNK2A1 YES1 RET MRGPRX1 MAP4K2 MYLK MDM4 KCNH2 STK11
